# DNA recombinase disassembly

Organism: Canis lupus familiaris
Source: Gene Ontology annotations
Aspect: biological process
Evidence codes: IEA electronic annotation

The disaggregation of a DNA recombinase complex into its constituent strand exchange proteins (recombinases).

Genes annotated directly (2):
- FIGNL1 (fidgetin like 1): involved in, IEA
- FIRRM (FIGNL1 interacting regulator of recombination and mitosis): involved in, IEA

Identifier: GO:1990986
Parent terms: is a protein-DNA complex disassembly
